GO term: cytidine kinase activity
Species: Homo sapiens
Database: Gene Ontology annotations
Description: Catalysis of the reaction: ATP + cytidine = ADP + CMP.
Identifier: GO:0043771
Parent terms: is a nucleoside kinase activity
Aspect: molecular function
Evidence codes: EXP inferred from experiment; IDA direct assay; IEA electronic annotation

Genes annotated directly (4):
- DCK (deoxycytidine kinase): enables, IDA PMID:34768989
- UCK1 (uridine-cytidine kinase 1): enables, IDA PMID:11306702; IEA
- UCK2 (uridine-cytidine kinase 2): enables, IDA PMID:11306702; EXP PMID:11494055; IDA PMID:35583288; IEA
- UCKL1 (uridine-cytidine kinase 1 like 1): enables, IDA PMID:35583288; IEA
